Organism: Homo sapiens
Source: Orphanet rare diseases and associated genes

Associated genes (1):
- BACH2 (BACH transcriptional regulator 2): disease-causing germline mutation(s), PMID:28530713

Disease: Inflammatory bowel disease-autoimmunity-sinopulmonary infections-lymphadenopathy syndrome
Identifier: ORPHA:714472
Parent terms: is a Rare immune disease with inflammatory bowel disease; is a Immune dysregulation disease with immunodeficiency
